# photomorphogenesis

Organism: Arabidopsis thaliana
Source: Gene Ontology annotations
Aspect: biological process
Evidence codes: IBA biological aspect of ancestor; IDA direct assay; IEA electronic annotation; IEP expression pattern; IGI genetic interaction; IMP mutant phenotype; TAS traceable author statement

The control of plant growth, development, and differentiation by the duration and nature of light, independent of photosynthesis.

Genes annotated directly (56):
- ABCB1 (ATP binding cassette subfamily B1): acts upstream of or within, IMP PMID:15908594 | involved in, IEA
- ABCB19 (ATP binding cassette subfamily B19): acts upstream of or within, IMP PMID:15908594 | involved in, IEA
- AHL22 (AT-hook motif nuclear-localized protein 22): acts upstream of or within, IMP PMID:19517252
- AMP1 (Peptidase M28 family protein): acts upstream of or within, IMP PMID:12271066
- AT1G61620 (phosphoinositide binding protein): acts upstream of or within, IGI with COP1 PMID:24838976
- AT4G32700 (MUS308 and mammalian DNA polymerase-like protein): acts upstream of or within, IMP PMID:19696887
- AT5G20170 (RNA polymerase II transcription mediator): involved in, IMP PMID:35220621
- AT5G63440 (hypothetical protein (DUF167)): acts upstream of or within, IMP PMID:30352855
- ATH1 (homeobox protein ATH1): acts upstream of or within, IDA PMID:7696878
- BBX19 (B-box type zinc finger family protein): acts upstream of or within, IMP PMID:25841036 | involved in, IBA
- BBX32 (B-box 32): acts upstream of or within, IMP PMID:21632973
- BIG (auxin transport protein (BIG)): acts upstream of or within, IMP PMID:8314087
- BNQ2 (BANQUO 2): acts upstream of or within, IMP PMID:20305124 | involved in, IBA
- BNQ3 (BANQUO 3): acts upstream of or within, IMP PMID:20305124
- ckl3 (casein kinase I-like 3): acts upstream of or within, IMP PMID:23897926 | involved in, IEA
- ckl4 (casein kinase I-like 4): acts upstream of or within, IMP PMID:23897926 | involved in, IEA
- COP1 (Transducin/WD40 repeat-like superfamily protein): acts upstream of or within, TAS PMID:10201077; TAS PMID:11080276; IGI with CUL4 PMID:20061554
- COP13 (Proteasome component (PCI) domain protein): acts upstream of or within, TAS PMID:11019806
- COP8 (Proteasome component (PCI) domain protein): acts upstream of or within, TAS PMID:11019806
- COP9 (COP9 signalosome, subunit CSN8): acts upstream of or within, TAS PMID:11019806
- CRY1 (cryptochrome 1): acts upstream of or within, IMP PMID:12324610
- CSN5A (COP9 signalosome 5A): acts upstream of or within, TAS PMID:11019806 | involved in, IEA
- CSN5B (COP9-signalosome 5B): acts upstream of or within, TAS PMID:11019806 | involved in, IEA
- CSN6A (COP9 signalosome subunit 6A): acts upstream of or within, TAS PMID:11019806
- CUL4 (cullin4): acts upstream of or within, IMP PMID:16792691
- EIF3E (eukaryotic translation initiation factor 3E): acts upstream of or within, IMP PMID:18067529
- ESC (Putative AT-hook DNA-binding family protein): acts upstream of or within, IMP PMID:18088311
- FHY1: acts upstream of or within, IMP PMID:11726703
- FUS12 (proteasome family protein): acts upstream of or within, TAS PMID:11019806
- FUS5 (Proteasome component (PCI) domain protein): acts upstream of or within, TAS PMID:11019806
- FUS6 (COP9 signalosome complex subunit 1): acts upstream of or within, TAS PMID:11019806
- HDA15 (histone deacetylase 15): acts upstream of or within, IMP PMID:32878973
- HLS1 (Acyl-CoA N-acyltransferases (NAT) superfamily protein): acts upstream of or within, IMP PMID:12271066
- HY5 (Basic-leucine zipper (bZIP) transcription factor family protein): acts upstream of or within, TAS PMID:10990463; TAS PMID:11145879
- JAR1 (Auxin-responsive GH3 family protein): acts upstream of or within, IMP PMID:10921909
- KAI2 (alpha/beta-Hydrolases superfamily protein): acts upstream of or within, IMP PMID:20864454
- LCB2 (long chain base2): acts upstream of or within, IMP PMID:18208516
- LIP1: acts upstream of or within, IMP PMID:17683937
- MIF1 (mini zinc finger 1): acts upstream of or within, IMP PMID:16412086
- OBP3 (OBF-binding protein 3): acts upstream of or within, IMP PMID:15659636
- PAT1 (GRAS family transcription factor): acts upstream of or within, IMP PMID:10817761 | involved in, IBA
- PHYA (phytochrome A): acts upstream of or within, IMP PMID:21969386
- PHYB (phytochrome B): acts upstream of or within, IMP PMID:23321421
- PIN1 (Auxin efflux carrier family protein): acts upstream of or within, TAS PMID:16141452
- PORA (protochlorophyllide oxidoreductase A): involved in, IMP PMID:22278767; IBA
- PRE1 (basic helix-loop-helix (bHLH) DNA-binding family protein): acts upstream of or within, IMP PMID:20305124 | involved in, IBA
- PRR5 (two-component response regulator-like protein): acts upstream of or within, IMP PMID:14634148
- SBH1 (sphingoid base hydroxylase 1): acts upstream of or within, IMP PMID:18612100
- SBH2 (sphingoid base hydroxylase 2): acts upstream of or within, IMP PMID:18612100
- SOB3 (Putative AT-hook DNA-binding family protein): acts upstream of or within, IMP PMID:18088311
- SPA1 (SPA (suppressor of phyA-105) protein family): acts upstream of or within, IMP PMID:10205059 | involved in, IEA
- SPT1 (serine palmitoyltransferase 1): acts upstream of or within, IMP PMID:18208516
- SRS5 (SHI-related sequence 5): acts upstream of or within, IGI with COP1 PMID:30150309
- TED3 (Pex2/Pex12 N-terminal domain-containing protein / zinc finger (C3HC4-type RING finger) family protein): acts upstream of or within, IMP PMID:9093863
- TSA1: acts upstream of or within, IMP PMID:22133685
- ZFP1 (zinc-finger protein 1): acts upstream of or within, IEP PMID:10794528

Genes annotated directly: involved in, IBA (11):
BBX18, PORB, BZS1, PRE5, STO, STH, POR C, BBX21, bbx23, SCL21, LZF1

Genes annotated directly: involved in, IEA (4):
SPA2 ABCB13 SPA3 SPA4

Further genes annotated to more specific terms (17):
- AT3G59780 (Rhodanese/Cell cycle control phosphatase superfamily protein)
- AT4G32250 (Protein kinase superfamily protein)
- AT5G03220 (Mediator complex, subunit Med7)
- AT5G03500 (Mediator complex, subunit Med7)
- AT5G61670 (orange protein)
- ATAB2 (RNA binding protein)
- CaS (calcium sensing receptor)
- CDF1
- CR88 (Chaperone protein htpG family protein)
- ERD9 (Glutathione S-transferase family protein)
- IAA6 (indole-3-acetic acid 6)
- LAF3 (Amidohydrolase family)
- PIF3 (phytochrome interacting factor 3)
- PIF4 (phytochrome interacting factor 4)
- PIF7 (phytochrome-interacting factor7)
- ROC1 (rotamase CYP 1)
- UNE10 (basic helix-loop-helix (bHLH) DNA-binding superfamily protein)

Identifier: GO:0009640
Synonyms: plant development in response to light
Parent terms: is a response to red or far red light; is a post-embryonic development
Child terms with annotated genes: de-etiolation (18)
